CTD Gene-Disease Associations
Organism: Homo sapiens
Source: Harmonizome
Disease-gene interactions from manually curated literature

Myeloperoxidase Deficiency: MPO
Deafness, Autosomal Dominant 36: TMC1
DEAFNESS, AUTOSOMAL RECESSIVE 4, WITH ENLARGED VESTIBULAR AQUEDUCT: FOXI1, SLC26A4
Benign essential blepharospasm: DRD5
  Benign essential blepharospasm (BEB) is a cerebral focal and functional dystonia characterized by involuntary excessive blinking that can lead, in severe cases, to functional blindness due to the impossibility of re-opening the eyes at will. (Orphanet Rare Disease Ontology, Orphanet_93955)
Anophthalmia with pulmonary hypoplasia: STRA6
Caliciviridae Infections: FUT2
NOG-Related-Symphalangism Spectrum Disorder: NOG
Deafness, Autosomal Dominant 20: ACTG1
Renal Tubular Acidosis, Distal, With Hemolytic Anemia: SLC4A1
Alzheimer Disease 8: AD8
Lynch syndrome I (site-specific colonic cancer): EPCAM, MSH2
Hematoma, Subdural, Acute: F7
Progressive External Ophthalmoplegia With Mitochondrial Dna Deletions, Autosomal Dominant, 5: RRM2B
Mandibulofacial dysostosis, Treacher Collins type, autosomal recessive: POLR1C
Juvenile Polyposis with Hereditary Hemorrhagic Telangiectasia: SMAD4
Mental retardation, X-linked 14: MRX14
Corneal dystrophy, epithelial basement membrane: TGFBI
HIGH DENSITY LIPOPROTEIN CHOLESTEROL LEVEL QUANTITATIVE TRAIT LOCUS 6: SCARB1
VENTRICULAR TACHYCARDIA, FAMILIAL: GNAI2
Renal Hypodysplasia, Nonsyndromic, 1: DSTYK
DEAFNESS, AUTOSOMAL DOMINANT 4A: MYH14
Blepharophimosis, Ptosis, and Epicanthus Inversus: FOXL2
Deafness, Autosomal Dominant 18: DFNA18
Campomelic Dysplasia: SOX9
  An osteochondrodysplasia that has_material_basis_in a mutation in chromosome 17 which results_in bowing in the located_in tibia or located_in femur. (Human Disease Ontology, DOID_0050463)
Pneumonia, Pneumococcal: MAPK3, MAPK1, DEFB4A, CXCL8, SIRT1, MASP2
DEAFNESS, AUTOSOMAL RECESSIVE 83: DFNB83
Papillomavirus Infections: CCNA1, VAMP7, CASP8
Factor Xiii, A Subunit, Deficiency Of: F13A1
Cowden-Like Syndrome: SDHB, SDHD
Inflammatory Bowel Disease 19: IRGM
